GO term: cell surface
Species: Rattus norvegicus
Database: Gene Ontology annotations
Description: The external part of the cell wall and/or plasma membrane.
Identifier: GO:0009986
Synonyms: cell associated; cell bound
Parent terms: is a cellular anatomical structure
Child terms with annotated genes: external side of plasma membrane (425); ventral surface of cell (1)
Aspect: cellular component
Evidence codes: EXP inferred from experiment; IBA biological aspect of ancestor; IDA direct assay; IEA electronic annotation; IMP mutant phenotype; ISO sequence orthology; ISS sequence or structural similarity; NAS non-traceable author statement; TAS traceable author statement

Genes annotated directly (270):
- Abca1: located in, IDA PMID:15907796
- Ache (acetylcholinesterase): located in, IDA PMID:2731551; ISO
- Acvr1c: located in, IDA PMID:8940033
- Acvrl1: located in, IDA PMID:15781474; ISO
- Adam10: located in, IDA PMID:21503882; ISS; ISO
- Adam17: located in, IDA PMID:21503882; ISO
- Adam28: located in, IDA PMID:15505805
- Adam9: located in, IDA PMID:10752518; IDA PMID:21503882; ISO
- Adcyap1r1: located in, IDA PMID:15968088
- Adora2b: located in, IDA PMID:12021208
- Ager (advanced glycosylation end product-specific receptor): located in, IDA PMID:17959934; IEA; ISO
- Ambp: is active in, IBA | located in, IDA PMID:15533056
- Ank3: located in, IDA PMID:21223964
- Aoc3: located in, ISO; ISS PMID:9653080
- Apoa1: located in, IDA PMID:2493483
- Apoa4: colocalizes with, IEA | located in, ISO
- Apoe: located in, IDA PMID:2493483
- Apoh: located in, IDA PMID:9588860; ISO
- App: is active in, IBA; ISO | located in, IDA PMID:29914798; IDA PMID:8987743; IEA; ISO
- Aqp11: located in, IDA PMID:16650285; ISO
- Arpc2: located in, IDA PMID:11598004
- Arsb: located in, IDA PMID:19536613; IEA; ISO
- Asic1: located in, IDA PMID:19074149
- Atp5f1a: located in, IDA PMID:19106112
- Atp5f1b: located in, IDA PMID:19106112; ISO
- Atp5pf: located in, IDA PMID:11581303
- Atp5po: located in, IDA PMID:26223201
- Bace1 (beta-secretase 1): located in, ISS; IEA; ISO | part of, ISS
- Bcan: located in, IDA PMID:12799382
- Bst2: is active in, IBA | located in, IDA PMID:19273615; ISO
- C5ar1: located in, IDA PMID:9464523
- Cacna1c: located in, IDA PMID:21822937
- Cacna1d: located in, IDA PMID:21822937
- Cacng2 (calcium voltage-gated channel auxiliary subunit gamma 2): located in, IDA PMID:21276808
- Cacng4: located in, IDA PMID:21276808
- Calr: located in, IDA PMID:11891802; IDA PMID:28428881; IDA PMID:31399043; ISS; 2 more
- Casr: located in, IDA PMID:21969374
- Cav1 (caveolin 1): located in, IDA PMID:10887965
- Cav2 (caveolin 2): located in, IDA PMID:12649076
- Cav3: located in, IDA PMID:12649076
- Ccn5: located in, IDA PMID:9742130
- Ccr5: is active in, ISO | located in, IDA PMID:16320322; ISO
- Cd14: located in, IDA PMID:12046090
- Cd163: located in, IDA PMID:23850866
- Cd2: located in, IDA PMID:11981840; IDA PMID:8938183; IEA; ISO
- Cd200: is active in, IBA | located in, IDA (part of thymocyte) PMID:10981966; IDA (part of hippocampal neuron) PMID:18164423; ISO
- Cd200r1: located in, IDA (part of peritoneal macrophage; part of spleen; part of dendritic cell; part of microglial cell) PMID:10981966; IDA (part of peritoneal macrophage) PMID:18164423; IEA; ISO
- Cd274: located in, IDA PMID:21717117
- Cd36: is active in, IBA | located in, IDA PMID:10487979; ISO
- Cd36l1: is active in, IBA | located in, IDA PMID:10487979; ISO
- Cd4: located in, IDA PMID:15474526; ISO
- Cd40: located in, IDA PMID:15069176; IDA PMID:21094836; ISO
- Cd40lg (CD40 ligand): located in, IDA PMID:16425979; ISS; IEA; ISO
- Cd44: located in, IDA PMID:31723344; IEA; ISO
- Cd46: located in, IDA PMID:16425382; IDA PMID:7690370; ISO
- Cd47: located in, IDA (part of endothelial cell; part of spinal cord; part of perivascular space; part of spinal cord) PMID:12023387; IDA (part of macrophage; part of microglial cell; part of myelin; part of Schwann cell; part of oligodendrocyte) PMID:21401967; ISO
- Cd5: located in, IDA PMID:11981840
- Cd53: located in, IDA PMID:2017181
- Cd6: located in, IDA PMID:12525577
- Cd63: located in, EXP PMID:1703158; IEA; ISO
- Cd80: located in, IDA PMID:15474526; IDA PMID:18589158
- Cd86 (CD86 molecule): located in, IDA PMID:15474526; IDA PMID:9237108
- Cd8a: located in, IDA PMID:11734593; IDA PMID:15474526; IDA PMID:17436231; IDA PMID:18292522; 2 more
- Cd9: located in, IDA PMID:7823164; IEA; ISO
- Cdon: located in, IDA PMID:9214393
- Ceacam1: is active in, IBA | located in, ISS; ISO
- Chrna7: located in, IDA PMID:16282518
- Ciita: located in, IDA PMID:23524893
- Clec9a: is active in, IBA | located in, ISS; ISO
- Cntn2: located in, TAS PMID:2317872; ISO
- Col23a1: located in, IDA PMID:12644459
- Cp: located in, IDA PMID:10660599
- Cr2: located in, IDA PMID:12008031
- Cryab: located in, IDA PMID:17761354
- Cspg4: located in, EXP PMID:2269670; EXP PMID:8305732; EXP PMID:8590808; IEA
- Ctsb: located in, IDA PMID:12432075
- Ctss: located in, IDA PMID:16436681
- Ctsz: located in, IDA (part of neuron) PMID:19433310
- Cx3cr1: located in, IDA (part of astrocyte) PMID:10415068; IDA (part of microglial cell; part of parenchyma; part of mononuclear phagocyte; part of choroid plexus; part of microglial cell) PMID:11870871; ISO
- Cxcr3: is active in, IEA; ISO | located in, IEA; ISO
- Dpp4: located in, IDA PMID:10931192; ISS; ISO
- Dpp6: located in, IDA PMID:11173531
- Drd1: located in, IDA PMID:27483345
- Egfr: located in, IDA PMID:21349584; IEA; ISO
- Eng: located in, IDA PMID:15537649; ISO
- Eno1: located in, IDA (part of cerebral cortex neuron) PMID:7964722; ISO
- Eno2: located in, IDA (part of hippocampal neuron) PMID:14499952; IDA (part of neuron) PMID:19433310
- Enpp1: is active in, IBA; ISO | located in, ISO
- Enpp3: located in, TAS PMID:9096610; IEA
- Entpd1: located in, IDA PMID:15673609
- Entpd2: located in, IDA PMID:16414200
- Entpd6: located in, IDA PMID:11042118
- Epcam: located in, IDA PMID:19276185; ISO
- Epha4: located in, IDA PMID:19086003
- Ephb2: located in, IDA PMID:15965473
- Epor: located in, IDA PMID:27587253
- F3: located in, IDA PMID:16902157; IEA; ISO
- Fas: located in, IDA PMID:18045865; ISO
- Fcgr2a: located in, IDA PMID:22184119; ISO
- Fcgr2b: located in, IDA PMID:18295888
- Fcgr3a: located in, IDA PMID:19106808; ISO
- Fcna: located in, ISS; IEA
- Fgf10: is active in, ISO | located in, IEA; ISO
- Fgfr2: is active in, ISO | located in, IDA PMID:15614790; IEA; ISO
- Fgfr3: located in, IDA PMID:15614790
- Fn1: located in, IDA PMID:17065553
- Fshr: located in, IDA PMID:11934883; IDA PMID:12907758; IEA; ISO
- Gabrg2: located in, IDA PMID:17989301; IDA PMID:20371809
- Ghrhr: located in, IDA PMID:10465288; IEA; ISO
- Got2: located in, IDA PMID:11962739
- Gp5: located in, IDA PMID:9129030
- Gpr37: is active in, IEA; ISO | located in, IEA; ISO
- Grem1: located in, IDA PMID:10722723; ISO
- Gria1: is active in, ISO | located in, IDA PMID:19321442; IDA PMID:23844251; IDA PMID:24712995; IDA PMID:24884762; 3 more
- Gria2: located in, IDA PMID:19321442; IDA PMID:24712995
- Grin1: located in, IDA PMID:17526495; IEA; ISO
- Grin2a: located in, IDA PMID:26088419; IEA; ISO
- Grin2b: located in, IDA PMID:17526495; IDA PMID:22442066; IDA PMID:26088419; IEA; 1 more
- Grin3a: located in, IDA PMID:34413203
- Grm1: located in, IDA PMID:11785964
- Grm7: located in, IDA PMID:16890965
- Havcr1: is active in, IBA | located in, IDA PMID:19371613; ISO
- Havcr2: is active in, IBA | located in, IDA PMID:24508263; ISO
- Hcn1: located in, IDA PMID:20215108
- Hnrnpm (heterogeneous nuclear ribonucleoprotein M): located in, IDA PMID:14597422
- Hsp90aa1: located in, IDA PMID:15302889
- Hsp90ab1: located in, IDA PMID:19948165; ISO
- Hspa8: located in, IDA PMID:8228242
- Hspd1: located in, IDA PMID:23943523; IDA PMID:7525102; ISO
- Htr2c: located in, IDA PMID:15663485
- Icam1: located in, IDA PMID:15474526; IDA PMID:31723344; IDA PMID:8938183
- Ide: located in, IDA PMID:10684867; IDA (part of neuron) PMID:10684867; IEA; ISO
- Il15: located in, IDA PMID:16002563
- Il1a: located in, IDA PMID:17621543
- Il1r1: is active in, IBA | located in, IDA PMID:21925583; IEA; ISO
- Il1rapl2: is active in, IBA | located in, IEA
- Il1rl1: is active in, IBA | located in, IDA PMID:8131748
- Il27: located in, IDA PMID:16288719
- Il2ra: located in, IDA PMID:10210776
- Il2rb: located in, IDA PMID:8898947; ISS; IEA; ISO
- Intu: located in, ISS; IEA
- Itga2: is active in, IBA | located in, IDA PMID:15037024; IEA; ISO
- Itga2b: is active in, IBA | located in, IDA PMID:11278919; IEA; ISO
- Itga3: located in, IDA PMID:2223092; IEA; ISO
- Itga4: is active in, IBA | located in, IDA PMID:9773789; IEA; ISO
- Itga7: is active in, IBA | located in, IDA PMID:1315319
- Itgae: is active in, IBA | located in, IDA PMID:15474526
- Itgal: is active in, IBA | located in, IDA PMID:8938183; IEA; ISO
- Itgam: located in, IDA PMID:11447039; IDA PMID:18347540; IEA; ISO
- Itgb1: is active in, IBA | located in, IDA PMID:19705458; IEA; ISO
- Itgb2: is active in, IBA | located in, IDA PMID:16825578; IDA PMID:8938183; IEA; ISO
- Itgb3: is active in, IBA | located in, IDA PMID:11278919; IEA; ISO
- Itgb6: is active in, IBA; IEA; ISO
- Kcna1: located in, IDA PMID:22206926; ISO
- Kcna4: located in, IDA PMID:21943416; IDA PMID:21943417
- Kcnb1 (potassium voltage-gated channel subfamily B member 1): located in, IDA PMID:21943417; IDA PMID:8978827
- Kcnc1: located in, IDA PMID:18256021
- Kcnc4: located in, IDA PMID:21943416
- Kcne2: located in, IDA PMID:21943416; ISO
- Kcnh1: located in, IDA PMID:21646358
- Kcnj3: located in, IDA PMID:19118198
- Kcnj6 (potassium inwardly-rectifying channel, subfamily J, member 6): located in, IDA PMID:19118198
- Kcnk2: located in, IDA PMID:22910181
- Kcnq3: is active in, ISO | located in, IDA PMID:15304482; ISO
- Klre1: is active in, IBA | located in, IDA PMID:12782717; IEA; ISO
- Klrk1: located in, IDA PMID:15048723; ISS; ISO
- L1cam: located in, IDA PMID:18299352; IEA; ISO
- Lgals1: located in, IDA PMID:1955484
- Lgals3: located in, IDA (part of macrophage; part of microglial cell) PMID:21401967; IDA PMID:9241534; ISO
- Lipc: located in, IDA PMID:384999
- Lnpep: located in, IDA PMID:16967782
- LOC120098769: located in, IDA PMID:16323246
- LOC134481532: located in, IDA PMID:22184119; ISO
- LOC134486712: is active in, IBA | located in, IDA PMID:10487979; ISO
- Lrp2: located in, IDA PMID:10766831; IEA
- Lrp4: located in, IDA (part of neuron) PMID:16819975; IEA; ISO
- Lrrc15: located in, IDA PMID:11785964
- Ly49s3: located in, IDA PMID:12077224
- Mas1: located in, IDA PMID:15951342
- Mbp: located in, IDA (part of myelin) PMID:21401967
- Mmp7 (matrix metallopeptidase 7): located in, IDA PMID:10660581
- Mog: located in, IDA PMID:12408232
- Mpl: located in, IDA PMID:20467749; IEA; ISO
- Msln: is active in, IBA | located in, IDA PMID:18294289
- Msn: located in, IDA PMID:10945828; ISO
- Neu1: located in, IDA PMID:20347965
- Nid2: located in, IDA PMID:16574105
- Nlgn1: located in, IDA PMID:15797875; IDA PMID:19730411; ISO
- Nlgn2: is active in, ISO | located in, IDA PMID:15797875; IDA PMID:19914352; IDA PMID:22528485; IEA; 1 more
- Nlgn3: is active in, IBA | located in, IDA PMID:15797875; ISO
- Notch2: located in, TAS PMID:1295745; ISS; ISO
- Nptn: located in, IDA PMID:10759566
- Nrp1: located in, IDA PMID:9288754
- Nrros: is active in, IBA | located in, ISS; IEA; ISO
- Nt5e: located in, IDA PMID:21627568
- Ntm: located in, IDA PMID:12373100
- Ntrk1: located in, IDA PMID:16280603; IDA PMID:19029245; IEA; ISO
- Ntrk2: located in, IDA PMID:17079678
- Ntsr1: located in, IDA PMID:17188644
- Ntsr2: located in, IDA PMID:16564027
- Nucleolin: located in, IDA PMID:23912744
- P2rx2: located in, IDA PMID:18616429
- P2rx4: located in, IDA PMID:16282518
- Pam: located in, IDA PMID:15905171
- Pdgfrb: located in, IDA PMID:10458478; ISO
- Pdia3: is active in, IBA | located in, IDA PMID:15862831; IEA; ISO
- Pebp1: located in, IDA PMID:11034991; ISO
- Pecam1: located in, IDA PMID:18466611; IDA PMID:22592748
- Pkd2l1: colocalizes with, IEA | located in, ISO
- Pla2g1b: located in, IDA PMID:1918029; ISO
- Prom2: located in, IDA (part of apical plasma membrane; part of epithelial cell; part of basolateral plasma membrane; part of epithelial cell) PMID:17109118; ISO
- Psen1: located in, IDA PMID:11570818
- Ptger3: located in, IDA PMID:15937517
- Ptn: located in, IDA PMID:8812110
- Ptprc: located in, IDA PMID:10814697; IEA; ISO
- Raet1d: located in, IDA PMID:16323246
- Raet1ll1: located in, IDA PMID:16323246
- Ramp2: is active in, IBA | located in, ISS; ISO
- Ror1: located in, IDA PMID:15095375
- Ror2: located in, IDA PMID:15095375
- Rps6kb1: located in, IDA PMID:16710051
- RT1-Bb: located in, IDA PMID:12034349
- RT1-CE16: located in, IDA PMID:29792127; ISO
- Rtn2: located in, IDA PMID:18096700
- Rtn4r: located in, IDA PMID:15673660; IDA PMID:22325200; ISO
- Rtn4rl1: located in, IDA PMID:15673660; ISO
- Rtn4rl2: located in, IDA PMID:15673660; ISO
- Scarb1: is active in, IBA | located in, IDA PMID:11882321; ISO
- Scnn1b: located in, IDA PMID:16476738; IEA
- Scnn1g: located in, IDA PMID:16476738; IEA
- Sdc4 (syndecan 4): is active in, IBA | located in, IDA PMID:10504291; IEA; ISO
- Sell: located in, IDA PMID:17177850; ISO
- Sirpa: located in, IDA (part of macrophage; part of microglial cell) PMID:21401967; ISO
- Slc12a1 (solute carrier family 12 member 1): located in, IDA PMID:19592485
- Slc1a1: is active in, ISO | located in, IDA PMID:15187084; IDA PMID:17868307; IDA PMID:18096700
- Slc1a2 (solute carrier family 1 member 2): located in, IDA PMID:15187084; ISO
- Slc24a1: located in, IDA PMID:10751314
- Slc2a4: located in, IDA PMID:20868366
- Slc34a1: located in, IDA PMID:21865732
- Slc4a1: located in, IDA PMID:20114059
- Slc6a1: is active in, IBA | located in, IDA PMID:14500747
- Slc6a2: located in, IDA PMID:14976208
- Slc9a1: located in, IDA PMID:20868366
- Spn: located in, IDA PMID:7758131; IDA PMID:9400815; ISO
- Srpx2: located in, IDA PMID:24179158; IEA
- Sulf1: is active in, IBA | located in, IDA PMID:11895481; IEA; ISS; ISO
- Tacr1: located in, IDA PMID:19261870
- Tex101: located in, IDA PMID:11809740
- Tfrc: located in, IDA PMID:15474526; IDA PMID:17373738; IDA (part of brain microvascular endothelial cell) PMID:18619525; IDA PMID:19029245; 2 more
- Tgfb1: located in, IDA PMID:10487979; ISS; IEA; ISO
- Tgfb2: located in, IDA PMID:12595240; IEA
- Tgfb3: located in, IDA PMID:16479080; IEA
- Tgfbr2: located in, IDA PMID:14729511; IEA
- Thy1: located in, IDA PMID:15474526; IDA PMID:22479590; TAS PMID:2857477; IDA PMID:31723344; 2 more
- Timp2: located in, IDA PMID:15901773; ISO
- Tlr2: located in, IDA PMID:21765618; ISO
- Tlr3: located in, IDA PMID:20500834
- Tlr4: located in, IDA PMID:16847070; ISO
- Tmprss11d: located in, IDA PMID:11439186
- Tnfrsf4: located in, IMP PMID:2828930
- Tnfsf4: located in, IDA PMID:9790919; ISO
- Tnmd: located in, NAS PMID:11162640
- Tpo: located in, IDA PMID:15917231
- Trem1: is active in, IBA; ISO
- Trhr: located in, IDA PMID:12023974
- Trpv4: located in, IDA PMID:20650893
- Tyrobp: is active in, IBA; ISO | located in, ISS; IEA; ISO
- Vcam1: located in, IDA PMID:11870719; IEA; ISO
- Vcan: located in, IDA PMID:12586779
- Vldlr: located in, IDA PMID:19233325

Genes annotated directly: located in, ISO (212):
Abcb1a, Acvr1b, Acvr2a, Ada, Adamts7, Adgre4, Adgrf5, Adgrg6, Adipoq, Agrn, Ajap1, Alpp, Amot, Anxa1, Anxa2, Anxa4, Apmap, Axl, B2m, B4galt1, Bcam, Bmp2, Bmpr2, Bsn, Ca4,
Cd1d1, Cd22, Cd226, Cd27, Cd28, Cd33, Cd34, Cd38, Cd55, Cd59b, Cd5l, Cd69, Cd8b, Cd99, Cd99l2, Cdh1, Cdh17, Cfh, Cftr, Clec1b, Clec2d, Clec5a, Clec7a, Clic4, Clu,
Corin, Crhr2, Cx3cl1, Cxcr2, Cxcr4, Dcstamp, Defb22, Dip2a, Dsg2, Duox1, Duox2, Egflam, F2r, Fam89b, Fcer1a, Fcer1g, Fcmr, Fcrl2, Fcrl5, Fga, Fgf22, Fgfbp1, Fgg, Fgl2, Flt3,
Flt3lg, Folh1, Furin, Fut4, Fzd1, Fzd10, Fzd5, Fzd9, Gp1ba, Gpihbp1, Gprc5b, H1f1, Heg1, Hhip, Hjv, Hm13, Hmgb1, Hrg, Hrgl1, Htr3b, Hyal2, Ifitm3, Il12a, Il12b, Il6r,
Il9r, Iqgap2, Itga8, Kcne1, Kcnh2, Kcnn2, Kcnq2, Kdr, Kiss1r, Kit, Krt4, Lbp, Lilra5, Lilrb4, Lmo7, Lpar2, Lpl, Lrp8, Ltf, Ly6k, Ly9, Lyzl6, Mif, Mill1, Muc1,
Myo18a, Ncam1, Ncr1, Nectin2, Nfam1, Notch4, Ocln, Oscar, Pdgfc, Pdgfra, Picalm, Pkd1l3, Pla2g5, Plat, Plaur, Plg, Pmp22, Ptprk, Ptprt, Pvr, Rc3h2, Rer1, Robo1, Robo2, Ros1,
Rspo2, RT1-A2, RT1-CE5, RT1-Da, RT1-Db1, S100a10, Scn5a, Sema6c, Sema6d, Septin2, Serpinf2, Sfrp1, Sfrp4, Slc11a2, Slc1a3, Slc3a2, Slc4a4, Slc7a11, Slit2, Slitrk3, Smim1, Sort1, Sparc, Sptb, Stx2,
Stx4, Synj2bp, Tek, Tf, Tfpi, Tgfa, Tgfbr3, Thsd1, Tjp1, Tjp2, Tjp3, Tmem8b, Tmprss11f, Tnfrsf10b, Tnfrsf12a, Tnn, Tnr, Trpc4, Trpv2, Tspan15, Tspan32, Tyro3, Unc5d, Upk1a, Usp14,
Vamp1, Vamp3, Vamp4, Vamp7, Vamp8, Vasn, Vegfa, Wnt4, Wnt5a, Wnt5b, Wnt7b, Zzef1

Genes annotated directly: is active in, IBA (60):
Klrb1b, Vwde, Itga10, Antxrl2, Klra5, Il1r2, Itgad, Klrh1, Ly49s5, B430306N03Rikl, Il18r1, Egfl8, Mslnl, Sdc3, Umodl1, Klri2, Gpc2, Ly49s7, Antxrl1, Ly49s4, Cuzd1, Gpc3, Egfl7, Gpc6, Psgb1,
Il18rap, Gpc1, Sdc2, Gp2, Itgbl1, Wif1, Dcc, Klrb1, Klri1, Zpld1, Lag3, Havcr1l2, Ceacam20, Tectb, Il1rl2, Ncr2l1, Oit3, Sigirr, Il1rap, Antxrl3, Otoa, Itga9, Ly49s6, Trem3, Cfc1,
Klrc1, Klra4, Strc, Havcr1l1, Klrb1a, Cd200l1, Klrd1, Notch3, Klra1, Nradd

Genes annotated directly: located in, ISS; ISO (15):
Shh Pdgfa Abca7 Ldlr Abcb11 Atp5if1 Csf1r Emp2 Hpn Nrxn1 Pdgfb Capn5 Phb2 Dcbld2 Cd24

Genes annotated directly: located in, IEA; ISO (123):
Aamp, Adam15, Adam8, Adamts15, Adamts9, Adgra2, Adgrv1, Adtrp, Aimp1, Amelx, Angptl3, Antxr2, Anxa9, Areg, Art1, Bgn, Bmp10, Bsph1, Btn2a2, C1qbp, C1r, C2, Ccr10, Ccr6, Ccr7,
Ccr9, Cd151, Cd209a, Cd93, Cdh5, Cfb, Chrna1, Cntnap2, Cyp2w1, Dmd, Dscaml1, Elane, Epha2, Ephb6, Epo, Eppin, Erp29, Erp44, Fap, Faslg, Fgb, Folr2, Fzd3, Fzd4, Fzd6,
Ghr, Gjd3, Gp6, Gprc6a, H2bc1, Hbegf, Hnrnpu, Hspa2, Hspa5, Hyal4, Igf2r, Il15ra, Il17rb, Il17rc, Il2rg, Itga5, Itga6, Itgb5, Jam2, Kcna5, Kcnh5, Lipg, Lman2, Lrfn1, Lrp6,
Lrrc32, Lrrc8a, Meltf, Mrc1, Ms4a1, Ndp, Nod2, Notch1, Pkd1, Pla2r1, Plvap, Plxnb3, Prlr, Prnp, Prom1, Ptprj, Pxdn, Rala, Rgma, RT1-DMa, RT1-Ha, Scara5, Scube1, Scube3, Slamf1,
Slamf9, Slc26a9, Slc32a1, Slc46a2, Slc6a3, Slitrk6, Sorl1, Thbd, Thbs1, Tmem102, Tnf, Tnfrsf11a, Tns1, Treml1, Tspan14, Tspan33, Tspan8, Tspear, Vamp5, Wnt1, Wnt3a, Wnt6, Wnt7a

Genes annotated directly: located in, IEA (10):
AABR07006691.1, Aplp2, Btnl3, Calr4, Cd200r1l, Cd46l1, Ppfia4, RT1-M2, Scube2, Spag11a

Genes annotated directly: is active in, IBA | located in, ISO (27):
- Antxr1 (ANTXR cell adhesion molecule 1)
- Cd74 (CD74 molecule)
- Clstn1 (calsyntenin 1)
- Clstn2 (calsyntenin 2)
- Clstn3 (calsyntenin 3)
- Cripto (cripto, EGF-CFC family member)
- Cst8 (cystatin 8)
- Gldn (gliomedin)
- Igsf5 (immunoglobulin superfamily, member 5)
- Il1rapl1 (interleukin 1 receptor accessory protein-like 1)
- Islr2 (immunoglobulin superfamily containing leucine-rich repeat 2)
- Itgb4 (integrin subunit beta 4)
- Itgb8 (integrin subunit beta 8)
- Klrb1f (killer cell lectin-like receptor subfamily B member 1F)
- Lrfn2 (leucine rich repeat and fibronectin type III domain containing 2)
- Mxra8 (matrix remodeling associated 8)
- Neo1 (neogenin 1)
- Ngfr (nerve growth factor receptor)
- Pcsk6 (proprotein convertase subtilisin/kexin type 6)
- Pdia4 (protein disulfide isomerase family A, member 4)
- Ramp1 (receptor activity modifying protein 1)
- Ramp3 (receptor activity modifying protein 3)
- Sdc1 (syndecan 1)
- Timd2 (T-cell immunoglobulin and mucin domain containing 2)
- Tnfsf18 (TNF superfamily member 18)
- Treml2 (triggering receptor expressed on myeloid cells-like 2)
- Umod (uromodulin)

Genes annotated directly: is active in, IBA | located in, IEA; ISO (14):
- Itgb7 (integrin subunit beta 7)
- Lrfn3 (leucine rich repeat and fibronectin type III domain containing 3)
- Ly6d (lymphocyte antigen 6 family member D)
- Itgax (integrin subunit alpha X)
- Lrfn5 (leucine rich repeat and fibronectin type III domain containing 5)
- Itga1 (integrin subunit alpha 1)
- Fam234a (family with sequence similarity 234, member A)
- Tmx3 (thioredoxin-related transmembrane protein 3)
- Rtp1 (receptor (chemosensory) transporter protein 1)
- Sulf2 (sulfatase 2)
- Rtp2 (receptor (chemosensory) transporter protein 2)
- Lrfn4 (leucine rich repeat and fibronectin type III domain containing 4)
- Itgav (integrin subunit alpha V)
- Tigit (T cell immunoreceptor with Ig and ITIM domains)

Genes annotated directly: is active in, IEA; ISO (9):
- Tmigd1 (transmembrane and immunoglobulin domain containing 1)
- Irak4 (interleukin-1 receptor-associated kinase 4)
- Myd88 (MYD88, innate immune signal transduction adaptor)
- Rs1 (retinoschisin 1)
- Oca2 (OCA2 melanosomal transmembrane protein)
- Atp1a2 (ATPase Na+/K+ transporting subunit alpha 2)
- Dag1 (dystroglycan 1)
- Sarm1 (sterile alpha and TIR motif containing 1)
- Irak1 (interleukin-1 receptor-associated kinase 1)

Genes annotated directly: located in, ISS; IEA; ISO (29):
- Hmmr (hyaluronan-mediated motility receptor)
- Krt10 (keratin 10)
- Ackr3 (atypical chemokine receptor 3)
- Bmpr1a (bone morphogenetic protein receptor type 1A)
- Hcst (hematopoietic cell signal transducer)
- C4b (complement C4B)
- Adra2b (adrenoceptor alpha 2B)
- C1qb (complement C1q B chain)
- Ghsr (growth hormone secretagogue receptor)
- Cdh2 (cadherin 2)
- C4a (complement C4A (Rodgers blood group))
- Cspg5 (chondroitin sulfate proteoglycan 5)
- C1s (complement C1s)
- Tgfbr1 (transforming growth factor, beta receptor 1)
- Masp2 (MBL associated serine protease 2)
- Lamp3 (lysosome associated membrane protein 3)
- Lpar1 (lysophosphatidic acid receptor 1)
- Phb1 (prohibitin 1)
- Ace2 (angiotensin converting enzyme 2)
- C1qc (complement C1q C chain)
- C1qa (complement C1q A chain)
- Gzmk (granzyme K)
- Unc5c (unc-5 netrin receptor C)
- C3 (complement C3)
- Lrpap1 (LDL receptor related protein associated protein 1)
- Fcnb (ficolin B)
- Masp1 (MBL associated serine protease 1)
- Mbl2 (mannose binding lectin 2)
- Pcsk9 (proprotein convertase subtilisin/kexin type 9)

Genes annotated directly: is active in, ISO (18):
Adam32, Adam5, Adam7, Atp1a3, Blvra, Cd300e, Chrd, Cr1l, Efnb1, Gabrb3, Il23r, Kcnj1, Mcemp1, Mdga1, Myh10, Myh9, Serpinb5, Tirap

Genes annotated directly: is active in, ISO | located in, ISO (6):
- Abcc2 (ATP binding cassette subfamily C member 2)
- Adam2 (ADAM metallopeptidase domain 2)
- Adam3 (ADAM metallopeptidase domain 3A)
- Lamp1 (lysosome associated membrane protein 1)
- Plau (plasminogen activator, urokinase)
- Tnfrsf1a (TNF receptor superfamily member 1A)

Shown not to apply (4):
- Cd46 : located in, IDA PMID:15601919
- Lrrtm1 (leucine rich repeat transmembrane neuronal 1): located in, ISO
- Slc11a1 (solute carrier family 11 member 1): located in, ISO
- Tlr3 : located in, ISO

Further genes annotated to more specific terms (247):
Clec2g, Slc38a1, Mr1, Il6, Ly6g6d, Ms4a2, C10h17orf99, Asgr2, Ccr8, Fcgrt, Cd83, Lct, Cd207, Stab2, Clec4g, Cd248, Trpm8, ENSRNOG00000063827, Vtcn1, Il31ra, Vwf, Il13ra2, Nrg1, Rorc, Dlk1,
Psg19, Ly6g6c, RT1-M6-2, Gfra2, Tfr2, Anxa5, Flot1, Gpc4, Abcc4, Cd209fl1, Lrp1, Spa17, Adam34l, Plet1, Btn1a1, Akp3, LOC120098290, Vsir, Skint8, Abcg2, Adam29, Ly75, Clec4d, RT1-M1-5, Il12rb2,
Clec4a3, Ccrl2, Ly6g5c, Tmem123, Clec2d2, Cd3d, Fcgr1a, Glra1, Csf2rb, P2ry12, Anpep, Clec12b, Cd48, Gfral, Crlf1, Vpreb1a, Ackr2, Folr1, Clec4m, Il7r, Selp, Cd79b, Clec2d2l2, Adgre1, Ccl19,
ENSRNOG00000067562, LOC120093164, Fcrla, Ccr1, ENSRNOG00000069757, Slamf6, F2, Cxcl12, Cxcl9, Azgp1, Cd244l1, Cxcl10, Plppr4, Adam30, Epha5, Ctsl, Cd3g, Ceacam3, Cd79a, Ece1, Tnfsf13, Tnfrsf13b, Igsf21, Arsa, Enpep,
Clptm1, Btnl12, Ceacam9, Cntfr, Adgre5, Cd276, Btla, Trpv1, Skint10, Adam34, Cdh13, RT1-Ba, Ccr3, Hfe, Tmc1, Gsr, Kcnj5, Map3k5, Asgr1, Clec4a, Ccr1l1, Clec2h, Clec2dl1, Slc7a5, Krt18,
Adam21, Lifr, Adam1a, Mill2, Tlr8, Adam24, Icoslg, Chrna4, Clec4f, Slamf8, Osmr, Adam26a, Raet1l, Il17a, Clec4b2, Alpi, Il11ra1, Alcam, Efna5, Prss8, Abcg1, Cd209d, Il13, Fcer2, Slamf7,
Vstm5, Cd209al3, RT1-A, Cxcr1, Ctsk, Rtbdn, P2rx7, Tas2r118, Lepr, Slc4a3, Crlf2, Pdcd1, Cd3e, Btnl10, Hyal5, Ccr4, P4hb, Ctla4, Fcrlb, Cd209e, Ceacam11, Clec4e, Clec14a, Musk, Tnfrsf18,
Cxcr5, Siglece, Btnl9, Il4r, Adgra3, S1pr1, Scnn1a, Atp1b2, Chrnb2, H2-m10.6l, Tnfrsf14, St14, Pdpn, Mcam, Ceacam15l1, Tcn2, Hepacam, Tnfrsf13c, Art2b, Aqp4, Gfra3, Btnl4, Dnai2, Cd209f, Gfra4,
Ifng, Ly6g5b, Kcnma1, Adam1b, Fgf8, Clec10a, LOC102550682, Gfra1, Skint1, Icos, Sema7a, Sele, P2rx1, Capn2, Robo4, Atp6ap2, Abcb1b, Tnfrsf9, Il12rb1, Tnfrsf22, Ceacam12, Serpina5, Mfge8, Adam25, Insr,
Il4, Cd19, Fcrl6, Gypa, Prnd, Agap2, Spam1, Csf3r, Ano1, Clec2d2l1, Rnpep, Il6st, Ccr2, Enox2, H60al, Btnl2, Neu3, Astn1, Il3ra, Ace, Clcn3, Clec2d2l3
